Relations of Homo sapiens OBI1 in curated interaction databases, through Pathway Commons

OBI1 interacts with AGO2 (BioGRID) [PMID 24778252, 29395067]; AHSA1 (BioGRID) [PMID 35271311]; AMOT (BioGRID) [PMID 34079125]; ANKRD13A (BioGRID) [PMID 33961781]; ANKRD17 (BioGRID) [PMID 29395067]; AURKA (BioGRID) [PMID 32989298]; AURKB (BioGRID) [PMID 31586073]; BAD (IntAct/BioGRID) [PMID 31980649]; BAG2 (BioGRID) [PMID 33961781]; BAP1 (BioGRID) [PMID 35446349]; BCKDK (BioGRID) [PMID 17353931]; BORA (IntAct/BioGRID) [PMID 26496610]; BRD4 (IntAct/BioGRID) [PMID 31239290, 31413325]; BRDT (BioGRID) [PMID 30554943]; BRF2 (BioGRID) [PMID 17353931]; C6orf141 (BioGRID) [PMID 33961781]; CAPZB (BioGRID) [PMID 35271311]; CCND1 (BioGRID) [PMID 21654808]; CD40 (BioGRID) [PMID 17353931]; CEP131 (BioGRID) [PMID 29395067]; CEP192 (BioGRID) [PMID 29395067]; CEP89 (IntAct/BioGRID) [PMID 26638075, 29395067]; CNOT1 (IntAct/BioGRID) [PMID 24778252, 26496610, 29395067, 34887419]; CNOT10 (BioGRID) [PMID 24778252, 29395067, 33961781, 34887419]; CNOT11 (BioGRID) [PMID 29395067, 33961781, 34887419].
OBI1 interacts with CNOT2 (BioGRID) [PMID 24778252, 29395067, 34887419]; CNOT3 (BioGRID) [PMID 29395067, 33961781, 34887419]; CNOT6 (BioGRID) [PMID 34887419]; CNOT6L (BioGRID) [PMID 29395067, 33961781]; CNOT7 (BioGRID) [PMID 29395067, 34887419]; CNOT8 (BioGRID) [PMID 29395067]; CNOT9 (BioGRID) [PMID 29395067, 34887419]; CORO2B (BioGRID) [PMID 33961781]; CRY2 (BioGRID) [PMID 25756610]; CTBP1 (IntAct) [PMID 31041561]; CTNNA1 (IntAct/BioGRID) [PMID 20936779, 33643786]; CUL3 (IntAct/BioGRID) [PMID 21145461, 35563538]; D2HGDH (BioGRID) [PMID 33961781]; DEPTOR (BioGRID) [PMID 35216969]; DNAJB6 (BioGRID) [PMID 35271311]; DNAJB8 (BioGRID) [PMID 33961781]; DNAJC7 (BioGRID) [PMID 35271311]; EGLN3 (IntAct/BioGRID) [PMID 26972000]; ELAVL1 (BioGRID) [PMID 19322201]; FAM193A (BioGRID) [PMID 29395067]; FAM218A (BioGRID) [PMID 33961781]; FAM83A (BioGRID) [PMID 33961781]; FANCD2OS (BioGRID) [PMID 33961781]; FKBP5 (IntAct) [PMID 25036637]; FOXG1 (IntAct/BioGRID) [PMID 25609649].
OBI1 interacts with FUBP1 (IntAct) [PMID 31413325]; GALNT12 (BioGRID) [PMID 33961781]; GALNT9 (BioGRID) [PMID 33961781]; GARRE1 (BioGRID) [PMID 29395067]; GOLGA4 (BioGRID) [PMID 29395067]; HAPSTR1 (BioGRID) [PMID 35776542]; HDAC1 (BioGRID) [PMID 34709266]; HDAC11 (IntAct/BioGRID) [PMID 23752268]; HIF1AN (BioGRID) [PMID 26972000]; HSCB (IntAct/BioGRID) [PMID 28380382]; HSPA4 (BioGRID) [PMID 35271311]; IFI16 (BioGRID) [PMID 31665637]; IFT56 (BioGRID) [PMID 33961781]; IFT74 (BioGRID) [PMID 29395067]; IFT81 (BioGRID) [PMID 29395067]; KATNIP (IntAct) [PMID 26714646]; KDM1A (BioGRID) [PMID 34709266]; KIF14 (BioGRID) [PMID 31586073]; KLHL12 (BioGRID) [PMID 27716508]; KNTC1 (BioGRID) [PMID 29395067]; LDHB (BioGRID) [PMID 29395067]; LNPK (BioGRID) [PMID 27716508]; LOXL4 (BioGRID) [PMID 33961781]; LRRK2 (IntAct) [PMID 24947832]; LRWD1 (BioGRID) [PMID 31160578].
OBI1 interacts with MACO1 (BioGRID) [PMID 29395067]; MAP7 (BioGRID) [PMID 24778252]; MOV10 (BioGRID) [PMID 22658674]; MPHOSPH9 (BioGRID) [PMID 29395067]; N4BP2 (BioGRID) [PMID 29395067]; NANOS2 (BioGRID) [PMID 33961781]; NCAPH2 (BioGRID) [PMID 33961781]; NLK (IntAct/BioGRID) [PMID 23602568]; NPAS1 (BioGRID) [PMID 33961781]; ORC1 (BioGRID) [PMID 31160578]; ORC2 (BioGRID) [PMID 31160578]; ORC3 (BioGRID) [PMID 31160578]; ORC5 (BioGRID) [PMID 31160578]; PDE2A (IntAct) [PMID 31413325]; PELP1 (IntAct) [PMID 31413325]; PHF21A (BioGRID) [PMID 34709266]; PNKP (BioGRID) [PMID 32296183]; PPP1R15A (IntAct) [PMID 29109149]; PRMT1 (BioGRID) [PMID 34728620]; PTGR1 (IntAct) [PMID 31413325]; PUDP (BioGRID) [PMID 33961781]; RAB15 (BioGRID) [PMID 33961781]; RC3H1 (BioGRID) [PMID 26170170, 34887419]; RC3H2 (BioGRID) [PMID 30209976]; RCOR1 (BioGRID) [PMID 34709266].
OBI1 interacts with RHOBTB3 (IntAct) [PMID 31413325]; RIBC1 (BioGRID) [PMID 33961781]; RICTOR (BioGRID) [PMID 35973513]; RNF31 (BioGRID) [PMID 27545878]; RPP21 (BioGRID) [PMID 33961781]; SEM1 (IntAct/BioGRID) [PMID 24811749]; SFN (IntAct/BioGRID) [PMID 36931259]; SIRT1 (BioGRID) [PMID 32220064]; SLC16A11 (IntAct) [PMID 28666119]; SMG5 (BioGRID) [PMID 29395067]; SMG7 (BioGRID) [PMID 29395067]; SNAI1 (BioGRID) [PMID 29331416]; SNCA (BioGRID) [PMID 36634849]; SNRNP70 (IntAct) [PMID 31413325]; SOHLH1 (BioGRID) [PMID 33961781]; SPRED1 (IntAct) [PMID 32814053]; SRPK2 (BioGRID) [PMID 26167880]; STK40 (BioGRID) [PMID 28089446]; STXBP1 (IntAct) [PMID 31413325]; SYNC (BioGRID) [PMID 33961781]; SYNE3 (BioGRID) [PMID 34079125]; TBK1 (BioGRID) [PMID 29395067]; TBKBP1 (BioGRID) [PMID 29395067]; TCEANC (IntAct/BioGRID) [PMID 21516116, 25416956, 32296183]; TEX13A (BioGRID) [PMID 33961781].
OBI1 interacts with TIPARP (BioGRID) [PMID 35439318]; TNIP2 (BioGRID) [PMID 27609421]; TNKS1BP1 (BioGRID) [PMID 24778252, 29395067]; TNRC6A (BioGRID) [PMID 29395067]; TNRC6B (BioGRID) [PMID 29395067]; TOB1 (IntAct/BioGRID) [PMID 28514442, 33961781]; TRMU (BioGRID) [PMID 33961781]; TTC4 (BioGRID) [PMID 17353931]; UBE2D1 (BioGRID) [PMID 31160578]; UBE2D2 (BioGRID) [PMID 34887419]; UFL1 (BioGRID) [PMID 32807901]; UHMK1 (IntAct/BioGRID) [PMID 32707033]; UPP1 (BioGRID) [PMID 33961781]; USP33 (IntAct) [PMID 31413325]; UTRN (IntAct) [PMID 31413325]; WRAP73 (IntAct/BioGRID) [PMID 17353931, 26186194, 28514442, 29395067, 33961781]; XPO1 (BioGRID) [PMID 26673895]; ZFP36L2 (BioGRID) [PMID 29449217].